neuron projection morphogenesis (GO:0048812)
Danio rerio, FishEnrichr library GO Biological Process GeneRIF

Set type: genes linked to the term through PubMed papers that mention both

Genes (10):
dcc, kidins220b, ldb1b, nsfa, ntn5, prkci, robo2, rtn4b, slit2, slit3
